Organism: Sus scrofa
Source: Gene Ontology annotations
Aspect: molecular function
Evidence codes: IBA biological aspect of ancestor; IEA electronic annotation

Genes annotated directly (3):
- SLC43A1 (solute carrier family 43 member 1): enables, IBA; IEA
- SLC7A13 (solute carrier family 7 member 13): enables, IBA; IEA
- SLC7A8 (solute carrier family 7 member 8): enables, IBA; IEA

Genes annotated directly: enables, IBA (11):
- A0A8W4FIG0
- LOC100522735 (solute carrier family 7 member 13-like)
- LOC100156775 (solute carrier family 7 member 12-like)
- SLC38A9 (solute carrier family 38 member 9)
- SLC38A10 (solute carrier family 38 member 10)
- SLC38A8 (solute carrier family 38 member 8)
- LOC100523732
- SLC38A4 (solute carrier family 38 member 4)
- SLC43A2 (solute carrier family 43 member 2)
- SLC38A11 (solute carrier family 38 member 11)
- SLC7A10 (solute carrier family 7 member 10)

Genes annotated directly: enables, IEA (4):
SLC1A5, SLC22A2, SLC1A4, SLC3A1

Further genes annotated to more specific terms (40):
- CTNS (cystinosin, lysosomal cystine transporter)
- LOC100523609
- LOC100628233
- MFSD12 (major facilitator superfamily domain containing 12)
- SFXN1 (sideroflexin 1)
- SFXN3 (sideroflexin 3)
- SLC15A4 (solute carrier family 15 member 4)
- SLC16A10 (solute carrier family 16 member 10)
- SLC17A6 (solute carrier family 17 member 6)
- SLC17A7 (solute carrier family 17 member 7)
- SLC17A8 (solute carrier family 17 member 8)
- SLC1A1 (solute carrier family 1 member 1)
- SLC1A2 (solute carrier family 1 member 2)
- SLC1A3 (solute carrier family 1 member 3)
- SLC1A6 (solute carrier family 1 member 6)
- SLC1A7 (solute carrier family 1 member 7)
- SLC25A12 (solute carrier family 25 member 12)
- SLC25A13 (solute carrier family 25 member 13)
- SLC25A15 (solute carrier family 25 member 15)
- SLC25A22 (solute carrier family 25 member 22)
- SLC25A45 (solute carrier family 25 member 45)
- SLC36A1 (solute carrier family 36 member 1)
- SLC36A2 (solute carrier family 36 member 2)
- SLC36A3 (solute carrier family 36 member 3)
- SLC36A4 (solute carrier family 36 member 4)
- SLC38A1 (solute carrier family 38 member 1)
- SLC38A2 (solute carrier family 38 member 2)
- SLC38A3 (solute carrier family 38 member 3)
- SLC38A5 (solute carrier family 38 member 5)
- SLC38A6 (solute carrier family 38 member 6)
- SLC38A7 (solute carrier family 38 member 7)
- SLC66A1 (solute carrier family 66 member 1)
- SLC6A20 (solute carrier family 6 member 20)
- SLC6A7 (solute carrier family 6 member 7)
- SLC7A1 (solute carrier family 7 member 1)
- SLC7A2 (solute carrier family 7 member 2)
- SLC7A3 (solute carrier family 7 member 3)
- SLC7A4 (solute carrier family 7 member 4)
- TMEM44 (transmembrane protein 44)
- UCP2 (uncoupling protein 2)

GO term: L-amino acid transmembrane transporter activity
Enables the transfer of an L-amino acid from one side of a membrane to the other. L-amino acids are the L-enantiomers of amino acids.
Identifier: GO:0015179
Parent terms: is a amino acid transmembrane transporter activity; is a carboxylic acid transmembrane transporter activity
Child terms with annotated genes: L-ornithine transmembrane transporter activity (2); L-histidine transmembrane transporter activity (4); L-tyrosine transmembrane transporter activity (1); L-valine transmembrane transporter activity (1); L-glutamate transmembrane transporter activity (14); L-alanine transmembrane transporter activity (7); L-asparagine transmembrane transporter activity (4); L-aspartate transmembrane transporter activity (8); L-cystine transmembrane transporter activity (2); L-glutamine transmembrane transporter activity (8); L-isoleucine transmembrane transporter activity (1); L-lysine transmembrane transporter activity (4); L-leucine transmembrane transporter activity (4); L-phenylalanine transmembrane transporter activity (1); L-proline transmembrane transporter activity (7); L-serine transmembrane transporter activity (4); L-threonine transmembrane transporter activity (1); L-tryptophan transmembrane transporter activity (2); L-cysteine transmembrane transporter activity (2); L-hydroxyproline transmembrane transporter activity (1); L-arginine transmembrane transporter activity (10); N(6),N(6),N(6)-trimethyl-L-lysine transmembrane transporter activity (1)
